Organism: Mus musculus (genes given as human orthologs)
Source: Harmonizome dataset Allen Brain Atlas Adult Mouse Brain Tissue Gene Expression Profiles
Set type: tissue
Association: gene-tissue associations by differential expression of gene across tissues
Measurement: gene expression by in situ hybridization

High expression (231):
RNF152 PAFAH1B3 SPA17 TWIST2 SPTLC3 C1QB OR4Q3 FGD5 CDC6 SPAG4 RGN SLC17A8 BARD1 AMPD3 UMOD TPH2 CHRNA5 SEC24A HCAR2 SLC22A3 SH2D1A ANKRD24 FAM47A ALDH1A1 FAM8A1
SHCBP1L LPAR1 PAX7 PDE3A AP2A1 SRFBP1 SLC25A13 SLC6A4 AP3B1 AMIGO3 DCC CDH8 RNF111 TMC1 SLC35H1 BBS4 CCL28 UBL3 REG3A ENPP5 AGMO MVD ARID1B ADH1C ROPN1L
TESPA1 PLOD2 VIPR2 CRYBA2 IFT70B CLCN5 RTP2 CD36 CACYBP PLOD1 RCAN3 NR1H4 MCRIP1 GIGYF1 CDS2 HTR1A TSSK4 GCH1 PDILT SLC6A1 SNX33 ACSL5 PAX3 SNRPD2 EGFLAM
GLS BLOC1S4 EMX2 PDGFRL NECAP1 SLC46A2 CNTRL NSUN4 SERPINB7 USHBP1 SEPTIN3 HPS1 DPH2 PPP1R3D NDOR1 TRAPPC5 PRR5L INSL6 ODF4 SERGEF OMP NME1 USF2 CMA1 STEAP4
MCEMP1 SLCO3A1 IFIT1 HDAC6 EOGT KLHDC8A C14orf93 RTN4IP1 SNX6 TACR3 DDX3X ARHGEF6 RAD51 ANKRD6 CSHL1 NME5 SHOC2 UBE3A ATF4 STAT6 NANOG TBC1D8B MAOB PSME1 ITPK1
SLC6A3 NTF3 PBDC1 ALDH5A1 PLIN3 SLC18A2 VPS52 LRPAP1 PRKN SCG5 GALM UBE2J1 DNLZ PLGRKT EN1 CLEC5A TSC1 SLC35G2 DDC MMP23B CD69 RBSN SERPINA11 OR52H1 DDIAS
ETFB GMPS RELA FAM184A YWHAE RUSC2 COL11A1 CISH PTGER4 CHD2 ZBTB2 SPRYD3 NTRK1 CBFA2T2 IPO4 ARHGEF15 CHRDL1 ACRBP TUBGCP3 CERS2 CHD5 PGD MYOM3 TMLHE RGS5
NAA80 MAB21L1 PPM1A MAGEE1 TBCD NYX MCCC1 RS1 CCNH TRAP1 PRDM9 OAT CRAT CASTOR2 GPR142 DBX1 SPG7 OR1L8 CA3 RNF166 FDFT1 POU2AF3 RBM3 BRMS1L KRT84
PCDHAC1 CORIN SLC10A4 ATM SBK3 TEX11 AKR1B1 GUCY2F SWSAP1 ATG9B RASSF1 SOX5 OTP GTF3C1 CNR2 SH2D7 SLC15A3 PHLPP2 ARRDC3 UBP1 FBN1 TNFSF13 STARD10 CRISPLD2 ACP7
PPARGC1A BAP1 DNAJC25 BPNT1 PKD1L2 UGT8

Low expression (279):
GNRH1, VEGFC, NOC4L, RSF1, MED9, SKA1, FIRRM, CTSW, TNNI2, SERTAD1, CRYGB, GKN1, STPG3, SPIN4, CPLANE2, PKP2, ADAMTS13, FCRL1, GFER, PEX11G, GLIPR2, DRC5, MOS, TEN1, UNC13D,
IL5RA, FREY1, CTRC, OBP2B, OR52J3, SACK1A, ZNF580, PFKFB1, APOA1, ADAMDEC1, PPIL4, MMP10, HPD, ADAM2, RAB3D, METTL4, GIMAP1-GIMAP5, CEP152, CALHM6, GSTK1, IFI44L, FBXL14, PPP1R3G, OTUB2, CCDC122,
EIF1AD, GABRA5, CHST9, NEK7, TRIM45, RIBC1, FEZF2, LIPK, RTN4RL2, CCDC154, INSM1, C1orf146, VCPKMT, FURIN, FSTL4, ALOXE3, APOH, ARPP19, ZNF416, DYTN, HHIPL1, TTC13, GLMN, FBXO47, DNAH8,
ADAM18, ANGEL1, LHX2, TNFRSF25, XPA, MAD2L2, KRT39, OXT, ATP23, AP4S1, B9D1, CNOT6, TDRD6, CSAD, AHDC1, WDR76, PUS3, LIMK1, PGM5, FAIM, UBA1, ZFAND1, CIB4, SPATA4, RWDD3,
MCL1, ECHDC2, TMEM215, R3HDML, SLC60A2, COX7A1, C19orf67, PIERCE2, NRTN, CNKSR1, CTRB2, SEPTIN12, NUFIP2, TXK, SUN5, LHX6, ARB2A, ZNF287, CRTC1, RPS6KB1, CFAP96, CA7, SYCP1, ZNF502, S100A13,
KCNK4, REV1, ZBTB33, NQO1, GMEB2, HERPUD2, PHRF1, QTRT2, GNG10, DNHD1, SNUPN, TET3, CCDC12, SLK, GLP2R, KRT36, HRH3, PLEKHA4, PCK1, RO60, PLCB2, COX18, IL40, DSCC1, HARBI1,
CCDC175, RCCD1, DBX2, CCDC148, MOCS3, MET, IGFN1, LARP7, OAS3, PRR15L, RTL3, KIF2B, ORC4, SCUBE1, WWC2, RASL10A, SLC12A9, POR, ATP4B, FAM81A, PLA2G4D, KRT34, KCNG1, SHLD2, PCDHGC5,
FABP6, ADIPOR1, MED13L, NCK1, PCDH8, RASEF, C11orf68, SHC4, NSD1, FAM90A1, CASP3, MRPL41, EIF5B, MTR, RILP, USP15, DENND4C, RNASEH2B, MRPS18C, SPP2, NOG, QRICH1, CARF, CENPI, TAS2R10,
SOST, GOLGA2, REM2, FAM131A, NASP, KLF8, NMNAT1, CATSPERB, CSE1L, CTSG, GABRR1, CWC25, CYSLTR2, KAT6A, MAGEB5, KLF10, CHD1, TEX28, SH2D4B, C2orf69, CERS6, GEMIN8, PHIP, USP13, RNASE11,
NXPH2, CYRIB, SLC16A7, ZNF583, TFDP1, TRIM6, SNIP1, C9orf50, SHBG, KCNK5, SRSF7, NOL4, MEF2A, OR51F2, BLVRB, SLC46A1, TSGA13, TP63, DNASE2B, SLC25A16, MRRF, TIPE2, PPDPF, CCDC9, PPP3CA,
MLEC, HPGDS, ITGB1BP2, TRIP6, C1orf210, PDS5B, TNFAIP8, SLC50A1, MOB3C, GCC2, CPB1, POLR1F, UBXN2B, ICAM5, MTX1, OR6F1, RAB39B, OXNAD1, HEATR3, NSMCE4A, KLHL40, IPMK, TMEM202, MDGA2, KCTD13,
KCTD2, ROR2, ORC6, MAFB

Gene set: medial part of r1B
